bladder diverticulum
Homo sapiens, Harmonizome dataset DISEASES Text-mining Gene-Disease Association Evidence Scores

OMIM mapping confirmed by DO. [SN]. (Human Disease Ontology, DOID_11353)

Set type: disease
Association: gene-disease associations from automated text-mining of biomedical literature
Measurement: association by text-mining

Genes (14):
PLA2G2D, ZNF77, EGFL6, DLK1, ATP7A, HLA-G, ERAS, CDX2, MUC2, LGALS3, KRT20, KRT7, ACHE, F8
